Compounds and their targets, Probes & Drugs
Organism: Homo sapiens
Each line gives the genes, then the name.

BCHE (covalent; biochemical pActivity 5.11) -> PD168442
BCHE (covalent; biochemical pActivity 5.57); ACHE (covalent) -> PD135016
BCHE (covalent; biochemical pActivity 5.75); ACHE (covalent) -> PD135003
BCHE (covalent; biochemical pActivity 5.76) -> PD168436
BCHE (covalent; biochemical pActivity 5.82) -> PD169757
BCHE (covalent; biochemical pActivity 5.94) -> PD168435
BCHE (covalent; biochemical pActivity 6.03) -> PD168443
BCHE (covalent; biochemical pActivity 6.06); ACHE (covalent) -> PD135020
BCHE (covalent; biochemical pActivity 6.14); ACHE (covalent) -> PD135015
BCHE (covalent; biochemical pActivity 6.25); ACHE (covalent) -> PD135014
BCHE (covalent; biochemical pActivity 6.28); ACHE (covalent) -> PD135007
BCHE (covalent; biochemical pActivity 6.32); ACHE (covalent) -> PD135024
BCHE (covalent; biochemical pActivity 6.43); ACHE (covalent) -> PD135008
BCHE (covalent; biochemical pActivity 6.44) -> PD169755
BCHE (covalent; biochemical pActivity 6.6); ACHE (covalent) -> PD135021
BCHE (covalent; biochemical pActivity 6.62); ACHE (covalent) -> PD135018
BCHE (covalent; biochemical pActivity 6.64); ACHE (covalent) -> PD135023
BCHE (covalent; biochemical pActivity 6.68); ACHE (covalent) -> PD135019
BCHE (covalent; biochemical pActivity 6.7); ACHE (covalent) -> PD135022
BCHE (covalent; biochemical pActivity 6.72) -> PD168434
BCHE (covalent; biochemical pActivity 6.88); ACHE (biochemical pActivity 6.82) -> PD234681
BCHE (covalent; biochemical pActivity 6.91) -> PD168445
BCHE (covalent; biochemical pActivity 6.94); ACHE (covalent) -> PD135001
BCHE (covalent; biochemical pActivity 6.97); ACHE (covalent) -> PD135002
BCHE (covalent; biochemical pActivity 7.02); ACHE (covalent) -> PD135025
BCHE (covalent; biochemical pActivity 7.08); ACHE (covalent) -> PD135011
BCHE (covalent; biochemical pActivity 7.09) -> PD168444
BCHE (covalent; biochemical pActivity 7.3) -> PD168440
BCHE (covalent; biochemical pActivity 7.31) -> PD168439
BCHE (covalent; biochemical pActivity 7.38) -> PD168432
BCHE (covalent; biochemical pActivity 7.4); ACHE (covalent) -> PD135005
BCHE (covalent; biochemical pActivity 7.47); ACHE (covalent) -> PD135004
BCHE (covalent; biochemical pActivity 7.49) -> PD168450
BCHE (covalent; biochemical pActivity 7.5) -> PD234677
BCHE (covalent; biochemical pActivity 7.57) -> PD168433
BCHE (covalent; biochemical pActivity 7.66); ACHE (covalent) -> PD135013
BCHE (covalent; biochemical pActivity 7.68); ACHE (covalent) -> PD135006
BCHE (covalent; biochemical pActivity 7.7) -> PD168438
BCHE (covalent; biochemical pActivity 7.88) -> PD168449
BCHE (covalent; biochemical pActivity 7.89); ACHE (covalent) -> PD135012
